E2F6 (E2F transcription factor 6)
Homo sapiens, ChEA3 tissue library, cervix

Content: genes co-expressed with the factor in samples of this tissue

Co-expressed genes (300):
TFAM, HMGXB4, C1DP1, WDR75, RNF34, NAE1, BCLAF1, EEF1A1P19, NEK3, EMBP1, SMIM13, RP11-313P13.4, RBM44, PRPF40A, ELMOD2, SERF1B, MFN1, RP9P, IPO11, EIF1AX, ARMC1, ASPHD2, FASTKD1, ABRAXAS2, PPAT,
GIN1, ZDHHC6, AASDH, BTN2A3P, SLC25A40, CFAP97, UBP1, XPO4, SUPT20H, RWDD4, TAF1B, REST, PACRGL, HMGN1, USPL1, RP11-163E9.2, GTF2H2C_2, DDX46, RP11-39C10.1, THOC2, MISO1, SUPT16H, MSANTD4, RHOT1, HSPD1P1,
LPAL2, DHX15, THUMPD2, TEFM, SMARCAD1, UCHL5, RP11-460N11.2, TIFA, ALG6, MBD4, MSL2, ANKRD49, ORMDL1, CUL1, PAFAH1B1, USP45, RFC3, ZHX1-C8orf76, DHX36, CIPC, RFC4, RP4-641G12.4, RPS15AP1, NAPEPLD, NOL8,
GPR26, ORC5, ZNF800, CFAP36, CENPCP1, TPM3P7, ABITRAM, SNX29P1, NDUFB5P1, CCNJ, YWHAZP5, CBX3, SRSF1, RP11-729L2.2, EXOSC9, CBFB, MRPL19, NARS1, HSPD1P5, CPAP, CHD1L, NPM1P21, KLHL23, CBLN2, NPM1P12,
AL513412.1, ANAPC4, RPL7AP58, DNM1L, TCEA1, CDC7, AC007365.4, U2SURP, SLC35G1, DDX18, BRD10, RP11-69M1.3, ADAM3A, RAD51AP1, CEBPZ, RP11-311P8.2, AC074117.13, CTD-2370N5.3, GLMN, POP1, THAP12, RPL37P23, RNF25, RSPRY1, RFXAP,
RP11-395C3.1, MTATP8P1, SLC49A4, RPL10L, DNAJC25-GNG10, RMP64, YWHAZP2, POC5, HMGB2P1, RPL7P12, ZBTB6, DDIAS, TMX2P1, MYNN, ZNF510, SMYD2, C10orf88, RP11-983G14.3, ARL5A, RP13-383K5.4, HNRNPCP8, ZBTB39, POLE2, RP11-32B5.1, RPL21P17,
RPL5P5, PON1, RP11-757G14.3, ARPC3P2, AL023875.1, RPS8P10, UBE3D, CHORDC2P, RPS3AP4, BUB3, EMC2, TRAPPC13, RP11-781E19.1, RP1-313L4.4, WNK3, RP11-543B16.1, RP11-7G12.1, RP11-366M4.1, RPS3AP35, RPL8P2, ZNF534, ABCE1, PCGF6, RP11-864J10.2, RP11-701I24.1,
AC008753.3, AC093166.1, ZNF723, RP11-288G3.3, TERF1P1, RPL35AP26, RP11-696L21.2, PPP2R1B, NRBF2P1, RP11-235D19.2, RP11-478B9.2, HBS1L, UBE3AP2, RPL21P12, TERF1P4, RP11-478H16.1, RP11-297B17.2, RPL35AP19, HMGB1P29, GART, TERF1P3, CTD-2651B20.2, RP11-310A13.2, AP000641.1, RPS23P3,
UBA52P3, RP11-147K6.1, ZNF728, RPS17P13, FAM120A2P, RHOXF2, AC013429.4, RP11-51L5.2, RP1-228H13.2, RP11-112N19.1, SYNCRIP, RP5-1107A17.2, RPL17P25, RPL21P133, AP000343.1, SLC67A1-AS, VMA21, RP11-389O22.4, RPS15AP25, TRAV27, RPS24P6, COX11, HMGN2P6, WDR35, RP11-668G10.2,
RP11-80I15.1, AC093107.7, ZNF425, RPL21P129, CIAPIN1, MTERF3, RPLP1P13, SREK1IP1, TLX1, RP11-157L10.1, SAXO6, RP11-1109M24.13, MBLAC2, ASB15, EIF3J, FKBP3, SLC7A13, MAP3K7, RNF111, OSGEP, CYTL1, GTF2H3, MFSD8, CLINT1, CRLS1,
RP11-288E14.2, RPL36AP26, UTP15, PRPF39, ZNF613, DCAF17, CDC23, LRR1, TRIM63, OTUD6B, NECAB2, TREX2, RP11-333A23.2, FRG2B, CEP170P1, WDCP, TRGV8, KRABD1, PHF6, ZNF770, ZDHHC13, ERCC6L, UTP18, KRT18P59, SAYSD1,
GABRA1, RPL34P6, SRRM1P3, RAB10, COX20P1, ZNF887P, HNRNPA1P35, KATNA1, CCP110, NCBP1, DIMT1, PHAF1, RLIG1, PUM3, POLR2B, PWP1, RPL19P20, RPL13P2, LTV1, SLC35A1, GUF1, CCDC138, DYNLT2B, VIRMA, ZNF90P1
